GO term: instar larval or pupal development
Species: Drosophila melanogaster
Database: Gene Ontology annotations
Description: The process whose specific outcome is the progression of the instar larva or pupa over time, from its formation to the mature structure. An example of this process is found in Drosophila melanogaster.
Identifier: GO:0002165
Parent terms: is a multicellular organism development; is a post-embryonic development; is a animal gross anatomical part developmental process
Child terms with annotated genes: instar larval development (72); larval central nervous system remodeling (6); pupal development (19); prepupal development (13); ecdysteroid metabolic process (33); instar larval or pupal morphogenesis (450)
Aspect: biological process
Further genes annotated only to more specific terms: 541
Evidence codes: IMP mutant phenotype; NAS non-traceable author statement; TAS traceable author statement

Genes annotated directly (7):
- Ac76E (Adenylyl cyclase 76E): involved in, IMP PMID:19651894
- amon (amontillado): involved in, IMP PMID:19559693
- ecd (ecdysoneless): involved in, TAS PMID:11514618
- ftz-f1 (ftz transcription factor 1): involved in, IMP PMID:12710964
- Galphas (G protein alpha subunit s): involved in, NAS PMID:11715043
- heca (headcase): involved in, IMP PMID:8575315
- hid (head involution defective): involved in, IMP PMID:1752422
